GO term: regulation of epithelial to mesenchymal transition
Species: Homo sapiens
Database: Gene Ontology annotations
Description: Any process that modulates the rate, frequency, or extent of epithelial to mesenchymal transition. Epithelial to mesenchymal transition where an epithelial cell loses apical/basolateral polarity, severs intercellular adhesive junctions, degrades basement membrane components and becomes a migratory mesenchymal cell.
Identifier: GO:0010717
Parent terms: is a regulation of cell differentiation
Regulates: regulates epithelial to mesenchymal transition
Child terms with annotated genes: positive regulation of epithelial to mesenchymal transition (58); negative regulation of epithelial to mesenchymal transition (56); regulation of cardiac epithelial to mesenchymal transition (12); regulation of neural crest formation (1)
Aspect: biological process
Evidence codes: IDA direct assay; IEA electronic annotation; IMP mutant phenotype; ISS sequence or structural similarity

Genes annotated directly (11):
- APLF (aprataxin and PNKP like factor): involved in, ISS; IEA
- EPHA3 (EPH receptor A3): involved in, ISS
- MCRIP1 (MAPK regulated corepressor interacting protein 1): involved in, IDA PMID:25728771
- TGFBR1 (transforming growth factor beta receptor 1): involved in, ISS
- GREM1 (gremlin 1, DAN family BMP antagonist): involved in, IMP PMID:16816361
- MAD2L2 (mitotic arrest deficient 2 like 2): involved in, IEA
- CTNNB1 (catenin beta 1): involved in, IMP PMID:29910125
- TIAM1 (TIAM Rac1 associated GEF 1): involved in, IDA PMID:20826792
- QKI (QKI, KH domain containing RNA binding): involved in, IDA PMID:25768908
- ELL3 (elongation factor for RNA polymerase II 3): involved in, ISS; IEA
- SMAD7 (SMAD family member 7): involved in, IMP PMID:24887517

Further genes annotated to more specific terms (107):
ACVR1 ADAM8 ADIPOR1 AGT ALX1 AXIN2 BAMBI BCL9L BMP2 BMP4 BMP5 BMP7 COL1A1 CRB2 DAB2 DAB2IP DSG2 EFNA1 EMP2 ENG EPHA4 EZH2 FBXO11 FERMT2 FOXA1
FOXA2 FOXC1 FOXM1 FUZ GATA3 GCNT2 GLIPR2 GSK3B HPN IL17RD IL1B IL6 ISL1 JAG1 KAT8 KDM1A LDLRAD4 LEF1 LOXL2 LRG1 MARK1 MDK MIR130A MIR142 MIR144
MIR145 MIR149 MIR18A MIR19A MIR19B1 MIR202 MIR204 MIR21 MIR221 MIR222 MIR29B1 MIR302B MIR372 MIR379 MIR519D MIR573 MIR590 MTOR NKX2-1 NOG NOTCH1 OLFM1 OVOL2 PDPN PPP2CA
PTEN PTK2 RGCC SDCBP SDHAF2 SFRP1 SFRP2 SMAD2 SMAD3 SMAD4 SNAI1 SPRED1 SPRED2 SPRED3 SPRY1 SPRY2 SPSB3 TBX20 TBX5 TCF7L2 TGFB1 TGFB1I1 TGFB2 TGFB3 TGFBR2
TWIST1 USF3 VASN VEGFA WWTR1 ZNF703 ZNF750
